Organism: Caenorhabditis elegans
Source: Gene Ontology annotations
Aspect: biological process
Evidence codes: IBA biological aspect of ancestor

Genes annotated directly (3):
- ril-2 (RNAi-Induced Longevity): involved in, IBA
- cln-3.2 (Battenin): involved in, IBA
- cln-3.1 (Battenin): involved in, IBA

GO term: lysosomal lumen pH elevation
Any process that increases the pH of the lysosomal lumen, corresponding to a decrease in hydrogen ion concentration.
Identifier: GO:0035752
Synonyms: lysosome pH elevation
Parent terms: is a intracellular pH elevation
